Set: fructose transmembrane transporter activity
Species: Homo sapiens
Database: Harmonizome dataset GO Molecular Function Annotations 2023
Description: Catalysis of the transfer of fructose from one side of the membrane to the other. Fructose exists in a open chain form or as a ring compound. D-fructose is the sweetest of the sugars and is found free in a large number of fruits and honey. (Gene Ontology, GO_0005353)
Link: http://amigo.geneontology.org/amigo/term/GO:0005353
Set type: molecular function
Association: gene-molecular function associations from curated gene annotations
Measurement: association by literature curation

Genes (8):
SLC2A11 SLC2A2 SLC2A3 SLC2A5 SLC2A6 SLC2A7 SLC2A8 SLC2A9
